Organism: Canis lupus familiaris
Source: Gene Ontology annotations
Aspect: molecular function
Further genes annotated only to more specific terms: 424
Evidence codes: IBA biological aspect of ancestor; IEA electronic annotation

Genes annotated directly (1):
- THRSP (thyroid hormone responsive): enables, IBA; IEA

Genes annotated directly: enables, IBA (4):
- NLRC5 (NLR family CARD domain containing 5)
- NLRC3 (NLR family CARD domain containing 3)
- MRPL33 (mitochondrial ribosomal protein L33)
- NLRX1 (NLR family member X1)

Genes annotated directly: enables, IEA (7):
FRAT1, SERPINA12, WWP2, PSENEN, FBXO5, SOST, USP10

GO term: molecular function inhibitor activity
A molecular function regulator that inhibits or decreases the activity of its target via non-covalent binding that does not result in covalent modification to the target.
Identifier: GO:0140678
Parent terms: is a molecular function regulator activity
Child terms with annotated genes: enzyme inhibitor activity (345); signaling receptor inhibitor activity (23); ATPase inhibitor activity (6); transcription regulator inhibitor activity (28); receptor ligand inhibitor activity (11); transporter inhibitor activity (23)
